NPM1
Homo sapiens, Enrichr library BioPlex 2017

Set type: proteins that physically interact with the named protein or belong to its complex
Resource: http://bioplex.hms.harvard.edu/

Genes (65):
- NOP53 (NOP53 ribosome biogenesis factor)
- RPL36AL (ribosomal protein L36a like)
- CCDC137 (coiled-coil domain containing 137)
- NPM2 (nucleophosmin/nucleoplasmin 2)
- RRS1 (regulator of ribosome synthesis 1)
- RPP40 (ribonuclease P/MRP subunit p40)
- RPL37A (ribosomal protein L37a)
- MAK16 (MAK16 homolog)
- ZNF22 (zinc finger protein 22)
- RBM34 (RNA binding motif protein 34)
- DDX21 (DExD-box helicase 21)
- RPL10A (ribosomal protein L10a)
- SPTY2D1 (SPT2 chromatin protein domain containing 1)
- RPL4 (ribosomal protein L4)
- NPM3 (nucleophosmin/nucleoplasmin 3)
- DDX27 (DEAD-box helicase 27)
- DDX56 (DEAD-box helicase 56)
- FTSJ3 (FtsJ RNA 2'-O-methyltransferase 3)
- POP1 (POP1 ribonuclease P/MRP subunit)
- NOP2 (NOP2 nucleolar protein)
- RPL23A (ribosomal protein L23a)
- RPP38 (ribonuclease P/MRP subunit p38)
- NUCLEOLIN (nucleolin multifunctional protein)
- RPP25L (ribonuclease P/MRP subunit p25 like)
- NMNAT1 (nicotinamide nucleotide adenylyltransferase 1)
- TENT4B (terminal nucleotidyltransferase 4B)
- PUM3 (pumilio RNA binding family member 3)
- RPL3 (ribosomal protein L3)
- MYBBP1A (MYB binding protein 1a)
- ZNF800 (zinc finger protein 800)
- POP7 (POP7 ribonuclease P/MRP subunit)
- REXO4 (RNA exonuclease 4)
- TAF1D (TATA-box binding protein associated factor, RNA polymerase I subunit D)
- SURF6 (surfeit 6)
- NVL (nuclear VCP like)
- USP36 (ubiquitin specific peptidase 36)
- RRP8 (ribosomal RNA processing 8)
- RPL7L1 (ribosomal protein L7 like 1)
- H2AX (H2A.X variant histone)
- EBNA1BP2 (EBNA1 binding protein 2)
- DDX51 (DEAD-box helicase 51)
- RPL7A (ribosomal protein L7a)
- GLYR1 (glyoxylate reductase 1 homolog)
- GTPBP4 (GTP binding protein 4)
- URB1 (URB1 ribosome biogenesis factor)
- GNL2 (G protein nucleolar 2)
- RPL26L1 (ribosomal protein L26 like 1)
- TEX10 (testis expressed 10)
- RPF1 (ribosome production factor 1 homolog)
- PPAN-P2RY11 (PPAN-P2RY11 readthrough)
- BRIX1 (biogenesis of ribosomes BRX1)
- RMP64 (ribonuclease MRP subunit p64)
- NOC2L (NOC2 like nucleolar associated transcriptional repressor)
- RBM28 (RNA binding motif protein 28)
- ZFP62 (ZFP62 zinc finger protein)
- NOC3L (NOC3 like DNA replication regulator)
- DDX24 (DEAD-box helicase 24)
- POP4 (POP4 ribonuclease P/MRP subunit)
- CENPC (centromere protein C)
- HJURP (Holliday junction recognition protein)
- DDX31 (DEAD-box helicase 31)
- RPP25 (ribonuclease P/MRP subunit p25)
- RPF2 (ribosome production factor 2 homolog)
- SENP5 (SUMO specific peptidase 5)
- RPL8 (ribosomal protein L8)
